# inosine catabolic process

Organism: Saccharomyces cerevisiae S288C
Source: Gene Ontology annotations
Aspect: biological process
Evidence codes: IBA biological aspect of ancestor; IMP mutant phenotype

The chemical reactions and pathways resulting in the breakdown of inosine, hypoxanthine riboside, a nucleoside found free but not in combination in nucleic acids except in the anticodons of some tRNAs.

Genes annotated directly (2):
- PRM15 (phosphoribomutase PRM15): involved in, IMP PMID:23670538
- PNP1 (purine-nucleoside phosphorylase): involved in, IMP PMID:11466296; IMP PMID:23670538; IBA

Identifier: GO:0006148
Synonyms: inosine breakdown; inosine catabolism; inosine degradation
Parent terms: is a inosine metabolic process; is a purine ribonucleoside catabolic process
